tubulointerstitial kidney disease, autosomal dominant, 2
Homo sapiens, GenCC gene-disease validity submissions

Identifier: MONDO:0020726

Genes (1):
- MUC1 (mucin 1, cell surface associated): moderate (autosomal dominant, Ambry Genetics); definitive (autosomal dominant, ClinGen) PMID:23396133 PMID:29156055; limited (unknown, Labcorp Genetics (formerly Invitae)) PMID:22865819 PMID:23396133; supportive (autosomal dominant, Orphanet) PMID:23396133 PMID:24509297; 1 more
